Organism: Mus musculus
Source: Gene Ontology annotations
Aspect: biological process
Evidence codes: IEA electronic annotation; IEP expression pattern; IGI genetic interaction; IMP mutant phenotype; ISO sequence orthology; ISS sequence or structural similarity

Genes annotated directly (26):
- Afdn (afadin, adherens junction formation factor): acts upstream of or within, IGI with Emx1 PMID:25100583
- Bmp2 (bone morphogenetic protein 2): acts upstream of or within, ISO PMID:9187146
- Bmp4 (bone morphogenetic protein 4): acts upstream of or within, ISO PMID:9187146
- Cdh2 (cadherin 2): acts upstream of or within, IGI with Emx1 PMID:25100583
- Cdk5 (cyclin dependent kinase 5): acts upstream of or within, IMP PMID:18032654
- Emx1 (empty spiracles homeobox 1): acts upstream of or within, IGI with Afdn PMID:25100583; IGI with Cdh2 PMID:25100583
- Fezf1 (Fez family zinc finger 1): involved in, IMP PMID:20431123
- Fezf2 (Fez family zinc finger 2): acts upstream of or within, IGI with Hes5 (results in development of telencephalon) PMID:20431123; IGI with Fezf1 (results in development of telencephalon) PMID:20431123 | involved in, IMP PMID:20431123
- Fgf8 (fibroblast growth factor 8): acts upstream of or within, IMP (results in development of telencephalon) PMID:16613831
- Gli3 (GLI-Kruppel family member GLI3): acts upstream of or within, IMP (results in development of telencephalon) PMID:10625551; IMP PMID:19036983; IMP (results in development of telencephalon) PMID:19048639
- Gmppa (GDP-mannose pyrophosphorylase A): acts upstream of or within, IMP PMID:33755596
- Hes1 (hes family bHLH transcription factor 1): acts upstream of or within, IGI with Hes5 (results in development of choroid invagination) PMID:18579678; IMP (results in development of telencephalon ventricular layer) PMID:19050759
- Hes5 (hes family bHLH transcription factor 5): acts upstream of or within, IGI with Hes1 (results in development of choroid invagination) PMID:18579678; IGI with Fezf2 (results in development of telencephalon) PMID:20431123; IGI with Fezf1 (results in development of telencephalon) PMID:20431123
- Ift88 (intraflagellar transport 88): acts upstream of or within, IMP PMID:19036983
- Kat2a (K(lysine) acetyltransferase 2A): acts upstream of or within, IMP PMID:17325035
- Lhx1 (LIM homeobox protein 1): involved in, IEP PMID:7909549
- Lhx2 (LIM homeobox protein 2): acts upstream of or within, IMP (results in development of choroid invagination) PMID:11165475; IMP (results in development of telencephalon) PMID:11719201; IMP (results in development of telencephalon) PMID:17493606; IMP PMID:19820705
- Ncor2 (nuclear receptor co-repressor 2): acts upstream of or within, IMP (results in development of forebrain) PMID:17928865
- Nkx2-1 (NK2 homeobox 1): acts upstream of or within, IMP (results in development of telencephalon) PMID:18786356
- Pfdn1 (prefoldin 1): acts upstream of or within, IMP PMID:18566413
- Rfx4 (regulatory factor X, 4 (influences HLA class II expression)): acts upstream of or within, IMP (occurs in telencephalon) PMID:19887680
- Rpgrip1l (Rpgrip1-like): acts upstream of or within, IMP PMID:17558409
- Six3 (sine oculis-related homeobox 3): acts upstream of or within, IMP (results in development of telencephalon) PMID:18094027 | involved in, IMP PMID:18694563
- Slc1a2 (solute carrier family 1 (glial high affinity glutamate transporter), member 2): acts upstream of or within, IMP (results in development of telencephalon) PMID:9180080
- Tctn1 (tectonic family member 1): acts upstream of or within, IMP (results in development of embryo) PMID:16357211
- Zdhhc16 (zinc finger, DHHC domain containing 16): involved in, ISS

Genes annotated directly: involved in, IEA (11):
Avpr1a Avpr2 Csf1r Drd2 Egfr Erbb4 Nrgn Pax6 Plxna3 Plxna4 Slc8a3

Further genes annotated to more specific terms (297):
Abcc1, Adat2, Adat3, Adgrg1, Agtpbp1, Akirin2, Aldh1a3, Alk, Ankrd11, Aqp1, Arl13b, Arx, Ascl1, Aspm, Atat1, Atf5, Atg16l1, Atg7, Atic, Atoh1, Atp1a2, Atp1a3, Atp1b2, Atp2b4, Bax,
Bbs1, Bbs2, Bbs4, Bcan, Bcas2, Bcl11b, Bhlhe22, Bloc1s2, Bloc1s6, Bmerb1, Bnip3, Btbd3, Btg2, Caps2, Casp3, Ccdc141, Ccdc39, Ccdc85c, Cdk5r1, Cdk5r2, Cdon, Celf1, Cep120, Cfl1, Chd7,
Cntn2, Col3a1, Coro1c, Crk, Crkl, Crtac1, Csnk2a1, Ctnnb1, Cul5, Cx3cr1, Cxcl12, Cxcr4, Dab1, Dab2ip, Dbi, Dclk2, Dcx, Dicer1, Disc1, Dixdc1, Dlx1, Dlx2, Dlx5, Dmd, Dmrta2,
Dmxl2, Dnah5, Dpcd, Draxin, Drd1, Efhc1, Efna2, Eif2b5, Elp6, Emx2, Eomes, Epha5, Ephb2, Ephb3, Ext1, Ezh2, Fat4, Fbxo41, Fbxo45, Fbxw7as1, Fez1, Fgf13, Fgfr1, Filip1, Fktn,
Fos, Foxb1, Foxg1, Foxp2, Fut1, Fut2b, Fxr1, Fxr2, Gabrb3, Gart, Grcc10, Grin1, Grin3a, Gsk3b, Gsx2, Hdac1, Hdac2, Herc1, Hif1a, Hprt1, Htr5a, Htr6, Htt, Id2, Id4,
Igf2bp1, Inhba, Kcna1, Kcna2, Kcnc1, Kcnq2, Kdm2b, Kdm6b, Kif14, Kif21b, Kif26a, Kif3a, Kirrel3, Lamb1, Large1, Lef1, Lhx5, Lhx6, Lmx1a, Lpar1, Lrp6, Lrp8, Lrrk2, Lypd6, Mboat7,
Mcph1, Mdga1, Mdk, Mfsd2a, Mgarp, Mir141, Mir200a, Mir200b, Mir200c, Mir376a, Mir429, Mir9-1, Mir9-2, Mir9-3, Mkks, Mme, Myh10, Nars1, Ncapd3, Ncapg2, Ncaph2, Ncoa1, Nde1, Ndel1, Nefl,
Neurod1, Neurod6, Nf1, Nf2, Nfib, Nfix, Nin, Npy, Nr2e1, Nr2f1, Nr4a3, Nrg1, Nrg3, Nsun5, Ntrk2, Numb, Numbl, Ogdh, Otx2, P2ry12, Pafah1b1, Pals1, Pax5, Pcnt, Pex13,
Pex5, Phactr1, Pianp, Plcb1, Pofut3, Pomgnt1, Pomt2, Pou3f2, Pou3f3, Ppp1r9b, Prdm8, Prox1, Psen1, Pten, Ptprs, Rac1, Rara, Rarb, Reln, Rhoa, Rnf7, Robo1, Robo2, Rtn4, Rtn4r,
Rtn4rl1, Rtn4rl2, Ryk, Sall1, Sall3, Scn2a, Sct, Secisbp2, Sema3a, Sema6b, Sema7a, Shank3, Shh, Ski, Slc2a1, Slc32a1, Slc38a2, Slc7a11, Slit1, Slit2, Slitrk5, Smc2, Smc4, Smo, Socs7,
Sox2, Srd5a2, Srf, Srgap2, Sun1, Sun2, Syne2, Szt2, Tacc1, Tacc2, Tacc3, Tbr1, Tfap2c, Tmem108, Tnr, Tra2b, Trappc9, Trp73, Tsc1, Tsku, Ttc8, Tuba1a, Tubb2a, Tubb2b, Uba6,
Uchl5, Ulk4, Uncx, Uqcrq, Usp9x, Vps13b, Wdr37, Wdr47, Wdr62, Wdr89, Wnt3a, Wnt5a, Xab2, Xrcc1, Xrn2, Ywhae, Zbtb18, Zeb2, Zic1, Zic3, Zmiz1, Zswim6

GO term: telencephalon development
The process whose specific outcome is the progression of the telencephalon over time, from its formation to the mature structure. The telencephalon is the paired anteriolateral division of the prosencephalon plus the lamina terminalis from which the olfactory lobes, cerebral cortex, and subcortical nuclei are derived.
Identifier: GO:0021537
Synonyms: cerebrum development
Parent terms: is a animal gross anatomical part developmental process; part of forebrain development
Child terms with annotated genes: pallium development (225); subpallium development (27); lateral ventricle development (14); anterior commissure morphogenesis (8); telencephalon regionalization (16); olfactory lobe development (56); telencephalon cell migration (74); corpus callosum development (31)
